GO term: spleen development
Species: Danio rerio
Database: Gene Ontology annotations
Description: The process whose specific outcome is the progression of the spleen over time, from its formation to the mature structure. The spleen is a large vascular lymphatic organ composed of white and red pulp, involved both in hemopoietic and immune system functions.
Identifier: GO:0048536
Parent terms: is a hematopoietic or lymphoid organ development
Aspect: biological process
Evidence codes: ISS sequence or structural similarity

Genes annotated directly (1):
- tcf21 (transcription factor 21): involved in, ISS
